Trogon curucui: curated Gene Ontology annotations
Source: UniProt-GOA
Evidence codes: ISS sequence or structural similarity

mitochondrial inner membrane (cellular component, GO:0005743)
- MT-CYB (Cytochrome b): located in, ISS
